regulation of epidermis development
Homo sapiens, miEAA, miRPathDB GO Biological process mature

microRNAs (11):
hsa-miR-125b-5p hsa-miR-126-3p hsa-miR-138-5p hsa-miR-144-5p hsa-miR-148a-3p hsa-miR-200a-3p hsa-miR-200a-5p hsa-miR-203a-3p hsa-miR-31-5p hsa-miR-378a-3p hsa-miR-624-3p
